Regulator (lncRNA or gene): CREB1 (cAMP responsive element binding protein 1)
Species: Homo sapiens
Database: LncTarD

Positively regulated targets (3):
- FOXD2-AS1 (FOXD2 adjacent opposite strand RNA 1): Malignant glioma, transcriptional regulation, cell proliferation(+);cell metastasis(+); PMID 30553445
- HAS2-AS1 (HAS2 antisense RNA 1): Ovarian cancer, transcriptional regulation, cell proliferation(+);cell invasion(+);tumorigenesis(+); PMID 31082772
- LEF1-AS1 (LEF1 antisense RNA 1): Colorectal cancer, transcriptional regulation, cell growth(+);cell metastasis(+);cell migration(+);cell invasion(+);apoptosis process(-); PMID 32248974
